Organism: Homo sapiens
Source: MSigDB 2026.2.Hs, Human Phenotype Ontology

Members (394):
MOV10L1, NLRP7, ALMS1, KDM5D, SSX1, WT1, TMEM270, DNAH5, PODXL, NR0B1, TBL2, DZIP1, DNAI1, HESX1, BICC1, NDP, AK7, ANTXR1, RPS4Y2, SRY, DNALI1, NME8, ABCD1, CMPK2, CISD2,
GBA2, TFR2, IFT172, BLM, DCC, XPR1, VCY, ERCC1, FGFR3, FLRT3, LHCGR, NEK8, NSMF, TUBB8, METTL27, GNRH1, CCDC39, ZFP36L2, DNAAF3, ZNF365, ODAD2, FKBP6, CFAP20, GNRHR, KPNA7,
CYP19A1, DAZ3, TERB2, MYORG, FANCA, CDY1, HTRA2, TAC3, EMX2, CT55, HS6ST1, TNFSF4, BRDT, JAM2, CFAP206, SLX4, SOX10, UBE2T, TXNRD2, DAW1, RSPH9, AIRE, LHB, SPAG1, SEMA3A,
AKT1, MOS, LIMK1, TERT, ARMC2, XKRY, CFTR, AKAP3, SPEF2, WFS1, NUP210L, DNAL1, ODAD4, TEX14, MAP3K1, KISS1, TERB1, GTF2IRD1, SACS, SMARCB1, CFAP54, CATSPER1, TEX15, PATL2, TTC29,
ZFPM2, FEZF1, CYLC1, SOX9, GUCY1A1, DRC2, RPL10L, PDGFB, CFAP221, CFAP69, CFAP410, PRKN, GATA4, SPACA1, HCRT, NLRP2, UCHL1, STRC, EIF4H, CFAP47, NEK10, FANCM, HSFY1, VPS37D, CTNS,
CDC20, BRCC3, DNHD1, DNAAF1, VPS13C, FANCD2, C14orf39, GANAB, FANCI, STK33, CDY2A, CATSPER2, CLDN2, STK11, RAD51, DNAAF2, BRWD1, DNAAF4, RFC2, KLHL10, LRRC56, PRKAR1A, STK36, ATXN8OS, TAF4B,
GTF2I, AR, DNAH12, CNBP, ALG9, MAD2L2, CLXN, TLE6, DAZ2, ODAD3, LRRK2, GCNA, HNF1B, TDRD9, FSIP2, FANCL, CHEK1, COQ2, PNLDC1, BRCA2, FSHB, OCRL, CFAP65, NHLH2, NME5,
DDX3Y, SYCP3, SMO, CFAP251, SCP2, DRC1, SYCE1, SOHLH1, HJV, CFAP74, M1AP, ATG4D, STAG3, RRP12, BMP6, LMNB1, NLRP5, RSPH3, RAD51C, TRAF7, DNAAF5, CDKN2B, RFWD3, KIT, CACNA1G,
PIGA, AK9, NF2, DUSP6, HYDIN, GBA1, BMP2, HAMP, FANCF, WDR11, WNT4, SUN5, RNF212, NANOS1, HEXB, DNAH7, ARMC12, CFAP70, PMFBP1, FGF17, GALC, SPRY4, HLA-DQB1, FANCC, PDE11A,
PADI6, RBMY1A1, WEE2, DNAH8, POR, CLIP2, FGFR1, PALB2, ADGRG2, NR3C1, DNAAF19, CFAP43, DHX37, DNAH11, ZMYND15, CFAP57, SYNJ1, CFAP61, DNAJC30, MCIDAS, CDC14A, MSH4, CD4, DNAH1, PDGFRB,
ERCC8, DNAH2, PARK7, CFAP300, SMARCE1, DNAI2, DAZ4, CFAP45, ATXN8, PANX1, SKOR2, BUD23, DNAJB13, ANAPC1, UBAP1, RTN2, FANCE, SHOC1, FANCG, ALG5, LRRC23, SPATA22, DNAAF11, SYCP2, FGF8,
USP9Y, CCDC141, CCDC34, PDHA2, AIP, CCNO, HFE, EIF2S3, DNAAF6, SPAG17, POLD1, CFAP298, SPINK2, ERCC4, DRC4, PINK1, TEKT3, MCM8, CFAP58, PKD1, RSPH4A, POC1A, HBB, CCIN, BRCA1,
ARL2BP, VAMP7, FANCB, IRF4, RBBP7, MEIOB, TSPY1, NCF1, USP26, HSD3B2, SLC40A1, CEP19, DNAH17, CHD7, ANK1, BRIP1, CDH23, CATIP, GTF2IRD2, ODAD1, ATM, PIK3CA, WDR19, POLA1, IFT140,
MSH5, SOX3, SUFU, CCDC146, FOXJ1, IFT74, TTR, XRCC2, CCDC40, RPGR, P2RY11, ANOS1, STAR, DAZ1, KCNU1, NR5A1, CTSH, ERCC6, TACR3, IL17RD, TTC12, PROK2, NAA60, SLC26A8, CYP17A1,
STEAP3, ZMYND10, BCL10, NNT, DNAH9, BAP1, SLC20A2, SNCA, FBXO43, ELN, CEP112, ZSWIM7, OFD1, DNAH10, DHH, BPY2, SEPTIN12, DNAJC6, DCAF17, CDKN1B, CFAP91, TEX11, DNAJB11, FAAP100, MEN1,
PROKR2, KASH5, BAZ1B, HLA-DRB1, DBH, NDNF, MRAP, MOG, RSPH1, GAS2L2, WWOX, MECP2, GPR101, MC2R, KISS1R, STX1A, FMR1, PKD2, SLC29A3

Gene list: HP_ABNORMAL_MALE_REPRODUCTIVE_SYSTEM_PHYSIOLOGY
Abnormal male reproductive system physiology. An abnormal functionality of the male genital system. [https://orcid.org/0000-0002-0736-9199]
Exact source: HP:0012874
